cyclophosphamide
Homo sapiens, DSigDB

Evidence: ChEMBL activity

Targets (7):
- CBX1 (chromobox 1): Potency 6.0 nM
- CYP3A4 (cytochrome P450 family 3 subfamily A member 4)
- CYP1A2 (cytochrome P450 family 1 subfamily A member 2)
- CYP2C9 (cytochrome P450 family 2 subfamily C member 9)
- CYP2D6 (cytochrome P450 family 2 subfamily D member 6 (gene/pseudogene))
- EHMT2 (euchromatic histone lysine methyltransferase 2): Potency 17782.8 nM
- CYP2C19 (cytochrome P450 family 2 subfamily C member 19)
